GO term: platelet dense granule membrane
Species: Gallus gallus
Database: Gene Ontology annotations
Description: The lipid bilayer surrounding the platelet dense granule.
Identifier: GO:0031088
Parent terms: is a secretory granule membrane; part of platelet dense granule
Aspect: cellular component
Evidence codes: IEA electronic annotation

Genes annotated directly (2):
- ITPR1 (inositol 1,4,5-trisphosphate receptor type 1): located in, IEA
- LAMP2 (lysosomal associated membrane protein 2): located in, IEA
